Organism: Sus scrofa
Source: Gene Ontology annotations
Aspect: molecular function
Evidence codes: IEA electronic annotation

Genes annotated directly: enables, IEA (4):
- RIPK1
- BEX3 (brain expressed X-linked 3)
- FEM1B (fem-1 homolog B)
- DAB2IP (DAB2 interacting protein)

GO term: death receptor binding
Binding to a member of the death receptor (DR) family. The DR family falls within the tumor necrosis factor receptor superfamily and is characterized by a cytoplasmic region of ~80 residues termed the death domain (DD).
Identifier: GO:0005123
Parent terms: is a tumor necrosis factor receptor superfamily binding
